Organism: Homo sapiens
Source: GTRD 20.06 (part 3 of 7)
Method: at least one ChIP-seq meta-cluster of the factor in the promoter, -1000 to +100 bp from the transcription start site

Bound genes, continued:
ENSG00000228283, ENSG00000228288, ENSG00000228293, ENSG00000228318, ENSG00000228322, ENSG00000228323, ENSG00000228327, ENSG00000228340, ENSG00000228350, ENSG00000228393, ENSG00000228404, ENSG00000228432, ENSG00000228481, ENSG00000228485, ENSG00000228506, ENSG00000228512, ENSG00000228548, ENSG00000228616, ENSG00000228624, ENSG00000228667, ENSG00000228687, ENSG00000228721, ENSG00000228737, ENSG00000228782, ENSG00000228791,
ENSG00000228801, ENSG00000228814, ENSG00000228839, ENSG00000228855, ENSG00000228903, ENSG00000228917, ENSG00000228928, ENSG00000228933, ENSG00000228956, ENSG00000229007, ENSG00000229048, ENSG00000229052, ENSG00000229093, ENSG00000229097, ENSG00000229140, ENSG00000229143, ENSG00000229155, ENSG00000229167, ENSG00000229228, ENSG00000229273, ENSG00000229276, ENSG00000229289, ENSG00000229291, ENSG00000229294, ENSG00000229345,
ENSG00000229386, ENSG00000229388, ENSG00000229401, ENSG00000229407, ENSG00000229473, ENSG00000229498, ENSG00000229539, ENSG00000229582, ENSG00000229585, ENSG00000229626, ENSG00000229647, ENSG00000229666, ENSG00000229694, ENSG00000229715, ENSG00000229723, ENSG00000229751, ENSG00000229766, ENSG00000229792, ENSG00000229862, ENSG00000229922, ENSG00000229931, ENSG00000229944, ENSG00000229947, ENSG00000229989, ENSG00000230021,
ENSG00000230084, ENSG00000230091, ENSG00000230092, ENSG00000230098, ENSG00000230124, ENSG00000230138, ENSG00000230155, ENSG00000230185, ENSG00000230216, ENSG00000230237, ENSG00000230258, ENSG00000230290, ENSG00000230309, ENSG00000230310, ENSG00000230313, ENSG00000230337, ENSG00000230385, ENSG00000230400, ENSG00000230415, ENSG00000230438, ENSG00000230478, ENSG00000230482, ENSG00000230521, ENSG00000230530, ENSG00000230555,
ENSG00000230570, ENSG00000230630, ENSG00000230641, ENSG00000230647, ENSG00000230658, ENSG00000230690, ENSG00000230695, ENSG00000230710, ENSG00000230731, ENSG00000230820, ENSG00000230910, ENSG00000230955, ENSG00000230980, ENSG00000231027, ENSG00000231070, ENSG00000231154, ENSG00000231160, ENSG00000231169, ENSG00000231170, ENSG00000231188, ENSG00000231236, ENSG00000231265, ENSG00000231294, ENSG00000231296, ENSG00000231304,
ENSG00000231392, ENSG00000231441, ENSG00000231471, ENSG00000231503, ENSG00000231529, ENSG00000231544, ENSG00000231566, ENSG00000231584, ENSG00000231711, ENSG00000231712, ENSG00000231715, ENSG00000231764, ENSG00000231770, ENSG00000231793, ENSG00000231799, ENSG00000231802, ENSG00000231808, ENSG00000231822, ENSG00000231840, ENSG00000231856, ENSG00000231881, ENSG00000231909, ENSG00000231916, ENSG00000232022, ENSG00000232046,
ENSG00000232057, ENSG00000232065, ENSG00000232098, ENSG00000232104, ENSG00000232117, ENSG00000232162, ENSG00000232167, ENSG00000232202, ENSG00000232298, ENSG00000232352, ENSG00000232412, ENSG00000232418, ENSG00000232445, ENSG00000232480, ENSG00000232486, ENSG00000232504, ENSG00000232546, ENSG00000232698, ENSG00000232725, ENSG00000232734, ENSG00000232743, ENSG00000232756, ENSG00000232788, ENSG00000232807, ENSG00000232874,
ENSG00000232879, ENSG00000232909, ENSG00000232912, ENSG00000232963, ENSG00000233038, ENSG00000233058, ENSG00000233098, ENSG00000233108, ENSG00000233117, ENSG00000233170, ENSG00000233203, ENSG00000233246, ENSG00000233255, ENSG00000233275, ENSG00000233292, ENSG00000233313, ENSG00000233318, ENSG00000233327, ENSG00000233352, ENSG00000233396, ENSG00000233410, ENSG00000233483, ENSG00000233491, ENSG00000233509, ENSG00000233516,
ENSG00000233529, ENSG00000233547, ENSG00000233626, ENSG00000233664, ENSG00000233672, ENSG00000233684, ENSG00000233695, ENSG00000233720, ENSG00000233723, ENSG00000233730, ENSG00000233797, ENSG00000233806, ENSG00000233825, ENSG00000233836, ENSG00000233854, ENSG00000233858, ENSG00000233860, ENSG00000233868, ENSG00000233871, ENSG00000233928, ENSG00000233937, ENSG00000233975, ENSG00000234017, ENSG00000234062, ENSG00000234076,
ENSG00000234142, ENSG00000234193, ENSG00000234233, ENSG00000234261, ENSG00000234283, ENSG00000234350, ENSG00000234354, ENSG00000234402, ENSG00000234426, ENSG00000234476, ENSG00000234494, ENSG00000234509, ENSG00000234515, ENSG00000234548, ENSG00000234568, ENSG00000234569, ENSG00000234571, ENSG00000234614, ENSG00000234678, ENSG00000234680, ENSG00000234685, ENSG00000234688, ENSG00000234690, ENSG00000234692, ENSG00000234699,
ENSG00000234773, ENSG00000234784, ENSG00000234814, ENSG00000234816, ENSG00000235013, ENSG00000235021, ENSG00000235035, ENSG00000235042, ENSG00000235058, ENSG00000235079, ENSG00000235084, ENSG00000235101, ENSG00000235121, ENSG00000235151, ENSG00000235159, ENSG00000235166, ENSG00000235189, ENSG00000235196, ENSG00000235214, ENSG00000235243, ENSG00000235297, ENSG00000235316, ENSG00000235319, ENSG00000235354, ENSG00000235408,
ENSG00000235497, ENSG00000235501, ENSG00000235513, ENSG00000235586, ENSG00000235645, ENSG00000235698, ENSG00000235717, ENSG00000235734, ENSG00000235790, ENSG00000235813, ENSG00000235888, ENSG00000235910, ENSG00000235911, ENSG00000235944, ENSG00000235945, ENSG00000235988, ENSG00000235997, ENSG00000236008, ENSG00000236017, ENSG00000236021, ENSG00000236035, ENSG00000236080, ENSG00000236094, ENSG00000236107, ENSG00000236153,
ENSG00000236180, ENSG00000236200, ENSG00000236269, ENSG00000236318, ENSG00000236333, ENSG00000236343, ENSG00000236352, ENSG00000236474, ENSG00000236514, ENSG00000236519, ENSG00000236527, ENSG00000236542, ENSG00000236591, ENSG00000236617, ENSG00000236643, ENSG00000236677, ENSG00000236751, ENSG00000236816, ENSG00000236869, ENSG00000237004, ENSG00000237021, ENSG00000237054, ENSG00000237073, ENSG00000237074, ENSG00000237092,
ENSG00000237138, ENSG00000237193, ENSG00000237234, ENSG00000237273, ENSG00000237276, ENSG00000237298, ENSG00000237301, ENSG00000237352, ENSG00000237380, ENSG00000237398, ENSG00000237436, ENSG00000237438, ENSG00000237453, ENSG00000237499, ENSG00000237517, ENSG00000237525, ENSG00000237530, ENSG00000237553, ENSG00000237555, ENSG00000237590, ENSG00000237637, ENSG00000237643, ENSG00000237753, ENSG00000237775, ENSG00000237786,
ENSG00000237797, ENSG00000237854, ENSG00000237864, ENSG00000237879, ENSG00000237892, ENSG00000237945, ENSG00000237955, ENSG00000237978, ENSG00000237980, ENSG00000237987, ENSG00000238018, ENSG00000238029, ENSG00000238045, ENSG00000238123, ENSG00000238132, ENSG00000238166, ENSG00000238221, ENSG00000238254, ENSG00000238266, ENSG00000238279, ENSG00000238287, ENSG00000238290, ENSG00000238344, ENSG00000239265, ENSG00000239332,
ENSG00000239392, ENSG00000239445, ENSG00000239500, ENSG00000239523, ENSG00000239552, ENSG00000239569, ENSG00000239641, ENSG00000239828, ENSG00000239881, ENSG00000239899, ENSG00000239911, ENSG00000239941, ENSG00000239944, ENSG00000239969, ENSG00000239985, ENSG00000240006, ENSG00000240050, ENSG00000240063, ENSG00000240216, ENSG00000240328, ENSG00000240338, ENSG00000240429, ENSG00000240490, ENSG00000240579, ENSG00000240759,
ENSG00000240790, ENSG00000240793, ENSG00000240875, ENSG00000241456, ENSG00000241690, ENSG00000241721, ENSG00000241790, ENSG00000241907, ENSG00000241990, ENSG00000242073, ENSG00000242136, ENSG00000242147, ENSG00000242154, ENSG00000242242, ENSG00000242244, ENSG00000242337, ENSG00000242353, ENSG00000242444, ENSG00000242488, ENSG00000242735, ENSG00000242951, ENSG00000243024, ENSG00000243243, ENSG00000243280, ENSG00000243300,
ENSG00000243440, ENSG00000243501, ENSG00000243766, ENSG00000243832, ENSG00000243961, ENSG00000244036, ENSG00000244061, ENSG00000244167, ENSG00000244265, ENSG00000244286, ENSG00000244300, ENSG00000244301, ENSG00000244313, ENSG00000244382, ENSG00000244490, ENSG00000244510, ENSG00000244513, ENSG00000244560, ENSG00000244573, ENSG00000244619, ENSG00000244627, ENSG00000244649, ENSG00000244668, ENSG00000244717, ENSG00000244879,
ENSG00000245059, ENSG00000245112, ENSG00000245281, ENSG00000245322, ENSG00000245330, ENSG00000245385, ENSG00000245526, ENSG00000245552, ENSG00000245694, ENSG00000245750, ENSG00000245904, ENSG00000245910, ENSG00000245958, ENSG00000246100, ENSG00000246115, ENSG00000246250, ENSG00000246263, ENSG00000246323, ENSG00000246334, ENSG00000246560, ENSG00000246627, ENSG00000246877, ENSG00000246889, ENSG00000246898, ENSG00000246982,
ENSG00000247199, ENSG00000247317, ENSG00000247324, ENSG00000247373, ENSG00000247735, ENSG00000247844, ENSG00000247993, ENSG00000248050, ENSG00000248092, ENSG00000248101, ENSG00000248121, ENSG00000248161, ENSG00000248275, ENSG00000248334, ENSG00000248444, ENSG00000248458, ENSG00000248503, ENSG00000248538, ENSG00000248539, ENSG00000248578, ENSG00000248668, ENSG00000248682, ENSG00000248693, ENSG00000248727, ENSG00000248846,
ENSG00000248884, ENSG00000248925, ENSG00000248986, ENSG00000248993, ENSG00000248996, ENSG00000249002, ENSG00000249069, ENSG00000249085, ENSG00000249141, ENSG00000249189, ENSG00000249209, ENSG00000249237, ENSG00000249240, ENSG00000249249, ENSG00000249264, ENSG00000249307, ENSG00000249345, ENSG00000249359, ENSG00000249372, ENSG00000249407, ENSG00000249494, ENSG00000249572, ENSG00000249590, ENSG00000249623, ENSG00000249669,
ENSG00000249673, ENSG00000249679, ENSG00000249721, ENSG00000249738, ENSG00000249740, ENSG00000249743, ENSG00000249773, ENSG00000249786, ENSG00000249846, ENSG00000249881, ENSG00000249898, ENSG00000250049, ENSG00000250061, ENSG00000250091, ENSG00000250099, ENSG00000250115, ENSG00000250129, ENSG00000250156, ENSG00000250159, ENSG00000250166, ENSG00000250222, ENSG00000250243, ENSG00000250264, ENSG00000250299, ENSG00000250349,
ENSG00000250362, ENSG00000250400, ENSG00000250407, ENSG00000250424, ENSG00000250519, ENSG00000250600, ENSG00000250602, ENSG00000250612, ENSG00000250622, ENSG00000250644, ENSG00000250645, ENSG00000250646, ENSG00000250654, ENSG00000250727, ENSG00000250770, ENSG00000250815, ENSG00000250853, ENSG00000250906, ENSG00000250910, ENSG00000250913, ENSG00000250938, ENSG00000251003, ENSG00000251015, ENSG00000251131, ENSG00000251148,
ENSG00000251151, ENSG00000251161, ENSG00000251182, ENSG00000251209, ENSG00000251279, ENSG00000251298, ENSG00000251301, ENSG00000251309, ENSG00000251317, ENSG00000251348, ENSG00000251366, ENSG00000251396, ENSG00000251427, ENSG00000251435, ENSG00000251438, ENSG00000251445, ENSG00000251484, ENSG00000251504, ENSG00000251508, ENSG00000251535, ENSG00000251537, ENSG00000251569, ENSG00000251588, ENSG00000251648, ENSG00000251661,
ENSG00000251670, ENSG00000251675, ENSG00000251682, ENSG00000252011, ENSG00000252139, ENSG00000252204, ENSG00000252211, ENSG00000252409, ENSG00000252410, ENSG00000252719, ENSG00000252804, ENSG00000253105, ENSG00000253111, ENSG00000253125, ENSG00000253133, ENSG00000253173, ENSG00000253181, ENSG00000253186, ENSG00000253227, ENSG00000253237, ENSG00000253266, ENSG00000253320, ENSG00000253330, ENSG00000253379, ENSG00000253383,
ENSG00000253390, ENSG00000253394, ENSG00000253395, ENSG00000253428, ENSG00000253455, ENSG00000253456, ENSG00000253477, ENSG00000253543, ENSG00000253549, ENSG00000253552, ENSG00000253582, ENSG00000253603, ENSG00000253618, ENSG00000253630, ENSG00000253633, ENSG00000253669, ENSG00000253688, ENSG00000253695, ENSG00000253698, ENSG00000253720, ENSG00000253755, ENSG00000253852, ENSG00000253853, ENSG00000253917, ENSG00000253981,
ENSG00000254027, ENSG00000254054, ENSG00000254064, ENSG00000254067, ENSG00000254091, ENSG00000254099, ENSG00000254100, ENSG00000254119, ENSG00000254181, ENSG00000254240, ENSG00000254262, ENSG00000254271, ENSG00000254275, ENSG00000254287, ENSG00000254310, ENSG00000254333, ENSG00000254363, ENSG00000254424, ENSG00000254427, ENSG00000254453, ENSG00000254454, ENSG00000254481, ENSG00000254483, ENSG00000254536, ENSG00000254552,
ENSG00000254553, ENSG00000254554, ENSG00000254582, ENSG00000254610, ENSG00000254621, ENSG00000254635, ENSG00000254678, ENSG00000254692, ENSG00000254699, ENSG00000254732, ENSG00000254762, ENSG00000254779, ENSG00000254780, ENSG00000254811, ENSG00000254843, ENSG00000254854, ENSG00000254860, ENSG00000254887, ENSG00000254893, ENSG00000254929, ENSG00000254966, ENSG00000254973, ENSG00000254979, ENSG00000255007, ENSG00000255027,
ENSG00000255045, ENSG00000255073, ENSG00000255104, ENSG00000255121, ENSG00000255136, ENSG00000255139, ENSG00000255144, ENSG00000255145, ENSG00000255159, ENSG00000255182, ENSG00000255188, ENSG00000255198, ENSG00000255234, ENSG00000255236, ENSG00000255254, ENSG00000255292, ENSG00000255326, ENSG00000255339, ENSG00000255377, ENSG00000255400, ENSG00000255432, ENSG00000255439, ENSG00000255443, ENSG00000255463, ENSG00000255465,
ENSG00000255471, ENSG00000255507, ENSG00000255508, ENSG00000255513, ENSG00000255517, ENSG00000255533, ENSG00000255552, ENSG00000255568, ENSG00000255606, ENSG00000255641, ENSG00000255663, ENSG00000255727, ENSG00000255760, ENSG00000255790, ENSG00000255819, ENSG00000255823, ENSG00000255835, ENSG00000255864, ENSG00000255872, ENSG00000255921, ENSG00000255949, ENSG00000255958, ENSG00000255966, ENSG00000255968, ENSG00000255977,
ENSG00000255992, ENSG00000256028, ENSG00000256030, ENSG00000256073, ENSG00000256083, ENSG00000256098, ENSG00000256100, ENSG00000256128, ENSG00000256155, ENSG00000256164, ENSG00000256206, ENSG00000256287, ENSG00000256372, ENSG00000256377, ENSG00000256407, ENSG00000256500, ENSG00000256514, ENSG00000256540, ENSG00000256566, ENSG00000256591, ENSG00000256594, ENSG00000256632, ENSG00000256646, ENSG00000256678, ENSG00000256721,
ENSG00000256742, ENSG00000256810, ENSG00000256825, ENSG00000256837, ENSG00000256861, ENSG00000256879, ENSG00000256950, ENSG00000256951, ENSG00000256966, ENSG00000256982, ENSG00000257052, ENSG00000257065, ENSG00000257097, ENSG00000257114, ENSG00000257135, ENSG00000257155, ENSG00000257169, ENSG00000257221, ENSG00000257252, ENSG00000257303, ENSG00000257319, ENSG00000257327, ENSG00000257336, ENSG00000257341, ENSG00000257345,
ENSG00000257355, ENSG00000257379, ENSG00000257433, ENSG00000257477, ENSG00000257488, ENSG00000257489, ENSG00000257512, ENSG00000257649, ENSG00000257718, ENSG00000257725, ENSG00000257800, ENSG00000257818, ENSG00000257830, ENSG00000257839, ENSG00000257878, ENSG00000257883, ENSG00000257894, ENSG00000257897, ENSG00000257906, ENSG00000257921, ENSG00000257953, ENSG00000258017, ENSG00000258048, ENSG00000258051, ENSG00000258072,
ENSG00000258077, ENSG00000258082, ENSG00000258086, ENSG00000258101, ENSG00000258111, ENSG00000258117, ENSG00000258130, ENSG00000258153, ENSG00000258168, ENSG00000258186, ENSG00000258197, ENSG00000258224, ENSG00000258230, ENSG00000258256, ENSG00000258271, ENSG00000258311, ENSG00000258325, ENSG00000258352, ENSG00000258380, ENSG00000258384, ENSG00000258404, ENSG00000258446, ENSG00000258457, ENSG00000258465, ENSG00000258476,
ENSG00000258503, ENSG00000258529, ENSG00000258531, ENSG00000258537, ENSG00000258539, ENSG00000258565, ENSG00000258568, ENSG00000258569, ENSG00000258578, ENSG00000258599, ENSG00000258620, ENSG00000258623, ENSG00000258633, ENSG00000258653, ENSG00000258655, ENSG00000258658, ENSG00000258674, ENSG00000258677, ENSG00000258691, ENSG00000258694, ENSG00000258704, ENSG00000258711, ENSG00000258728, ENSG00000258748, ENSG00000258754,
ENSG00000258777, ENSG00000258790, ENSG00000258793, ENSG00000258802, ENSG00000258825, ENSG00000258851, ENSG00000258859, ENSG00000258881, ENSG00000258887, ENSG00000258892, ENSG00000258896, ENSG00000258924, ENSG00000258934, ENSG00000258941, ENSG00000258955, ENSG00000258957, ENSG00000258967, ENSG00000258982, ENSG00000258999, ENSG00000259003, ENSG00000259023, ENSG00000259053, ENSG00000259054, ENSG00000259059, ENSG00000259060,
ENSG00000259066, ENSG00000259080, ENSG00000259088, ENSG00000259096, ENSG00000259130, ENSG00000259132, ENSG00000259164, ENSG00000259171, ENSG00000259205, ENSG00000259238, ENSG00000259242, ENSG00000259251, ENSG00000259265, ENSG00000259269, ENSG00000259275, ENSG00000259280, ENSG00000259285, ENSG00000259316, ENSG00000259319, ENSG00000259320, ENSG00000259347, ENSG00000259348, ENSG00000259349, ENSG00000259354, ENSG00000259356,
ENSG00000259367, ENSG00000259370, ENSG00000259372, ENSG00000259375, ENSG00000259380, ENSG00000259424, ENSG00000259467, ENSG00000259474, ENSG00000259475, ENSG00000259498, ENSG00000259522, ENSG00000259564, ENSG00000259577, ENSG00000259581, ENSG00000259591, ENSG00000259595, ENSG00000259635, ENSG00000259641, ENSG00000259664, ENSG00000259665, ENSG00000259677, ENSG00000259685, ENSG00000259687, ENSG00000259709, ENSG00000259712,
ENSG00000259717, ENSG00000259746, ENSG00000259753, ENSG00000259755, ENSG00000259775, ENSG00000259784, ENSG00000259788, ENSG00000259826, ENSG00000259827, ENSG00000259843, ENSG00000259867, ENSG00000259943, ENSG00000259953, ENSG00000259984, ENSG00000260000, ENSG00000260007, ENSG00000260018, ENSG00000260057, ENSG00000260081, ENSG00000260093, ENSG00000260101, ENSG00000260103, ENSG00000260148, ENSG00000260156, ENSG00000260170,
ENSG00000260186, ENSG00000260213, ENSG00000260219, ENSG00000260233, ENSG00000260249, ENSG00000260274, ENSG00000260281, ENSG00000260282, ENSG00000260285, ENSG00000260342, ENSG00000260350, ENSG00000260352, ENSG00000260404, ENSG00000260413, ENSG00000260430, ENSG00000260443, ENSG00000260475, ENSG00000260479, ENSG00000260488, ENSG00000260493, ENSG00000260498, ENSG00000260519, ENSG00000260526, ENSG00000260537, ENSG00000260549,
ENSG00000260565, ENSG00000260572, ENSG00000260608, ENSG00000260641, ENSG00000260657, ENSG00000260669, ENSG00000260714, ENSG00000260729, ENSG00000260735, ENSG00000260742, ENSG00000260774, ENSG00000260778, ENSG00000260806, ENSG00000260828, ENSG00000260848, ENSG00000260861, ENSG00000260874, ENSG00000260905, ENSG00000260908, ENSG00000260910, ENSG00000260927, ENSG00000260992, ENSG00000261002, ENSG00000261017, ENSG00000261029,
ENSG00000261047, ENSG00000261067, ENSG00000261071, ENSG00000261092, ENSG00000261130, ENSG00000261147, ENSG00000261202, ENSG00000261215, ENSG00000261220, ENSG00000261227, ENSG00000261242, ENSG00000261349, ENSG00000261416, ENSG00000261420, ENSG00000261423, ENSG00000261427, ENSG00000261431, ENSG00000261437, ENSG00000261459, ENSG00000261485, ENSG00000261487, ENSG00000261514, ENSG00000261553, ENSG00000261575, ENSG00000261595,
ENSG00000261606, ENSG00000261645, ENSG00000261717, ENSG00000261832, ENSG00000261884, ENSG00000261886, ENSG00000262001, ENSG00000262097, ENSG00000262099, ENSG00000262294, ENSG00000262302, ENSG00000262304, ENSG00000262352, ENSG00000262481, ENSG00000262583, ENSG00000262587, ENSG00000262633, ENSG00000262660, ENSG00000262703, ENSG00000262728, ENSG00000262810, ENSG00000262879, ENSG00000262962, ENSG00000263017, ENSG00000263020,
ENSG00000263063, ENSG00000263212, ENSG00000263219, ENSG00000263237, ENSG00000263293, ENSG00000263307, ENSG00000263366, ENSG00000263370, ENSG00000263585, ENSG00000263620, ENSG00000263627, ENSG00000263682, ENSG00000263709, ENSG00000263798, ENSG00000263809, ENSG00000263873, ENSG00000263884, ENSG00000263917, ENSG00000263934, ENSG00000263963, ENSG00000264031, ENSG00000264057, ENSG00000264070, ENSG00000264148, ENSG00000264187,
ENSG00000264300, ENSG00000264404, ENSG00000264488, ENSG00000264538, ENSG00000264545, ENSG00000264668, ENSG00000264772, ENSG00000264845, ENSG00000264914, ENSG00000264920, ENSG00000265008, ENSG00000265118, ENSG00000265125, ENSG00000265257, ENSG00000265316, ENSG00000265342, ENSG00000265750, ENSG00000265794, ENSG00000265798, ENSG00000265818, ENSG00000265888, ENSG00000266036, ENSG00000266202, ENSG00000266256, ENSG00000266270,
ENSG00000266302, ENSG00000266304, ENSG00000266356, ENSG00000266373, ENSG00000266441, ENSG00000266473, ENSG00000266575, ENSG00000266673, ENSG00000266824, ENSG00000266865, ENSG00000266904, ENSG00000266913, ENSG00000266929, ENSG00000266933, ENSG00000266955, ENSG00000266969, ENSG00000266981, ENSG00000267001, ENSG00000267002, ENSG00000267014, ENSG00000267022, ENSG00000267047, ENSG00000267059, ENSG00000267082, ENSG00000267110,
ENSG00000267120, ENSG00000267121, ENSG00000267140, ENSG00000267144, ENSG00000267145, ENSG00000267146, ENSG00000267173, ENSG00000267174, ENSG00000267179, ENSG00000267185, ENSG00000267188, ENSG00000267191, ENSG00000267228, ENSG00000267239, ENSG00000267261, ENSG00000267265, ENSG00000267268, ENSG00000267278, ENSG00000267280, ENSG00000267282, ENSG00000267287, ENSG00000267292, ENSG00000267299, ENSG00000267312, ENSG00000267314,
ENSG00000267315, ENSG00000267319, ENSG00000267321, ENSG00000267322, ENSG00000267332, ENSG00000267334, ENSG00000267340, ENSG00000267360, ENSG00000267375, ENSG00000267383, ENSG00000267385, ENSG00000267395, ENSG00000267396, ENSG00000267416, ENSG00000267417, ENSG00000267422, ENSG00000267426, ENSG00000267475, ENSG00000267477, ENSG00000267484, ENSG00000267487, ENSG00000267506, ENSG00000267517, ENSG00000267518, ENSG00000267519,
ENSG00000267532, ENSG00000267533, ENSG00000267552, ENSG00000267581, ENSG00000267582, ENSG00000267594, ENSG00000267598, ENSG00000267604, ENSG00000267640, ENSG00000267662, ENSG00000267676, ENSG00000267699, ENSG00000267737, ENSG00000267740, ENSG00000267750, ENSG00000267751, ENSG00000267764, ENSG00000267778, ENSG00000267827, ENSG00000267852, ENSG00000267858, ENSG00000267905, ENSG00000267986, ENSG00000267990, ENSG00000268061,
ENSG00000268107, ENSG00000268133, ENSG00000268157, ENSG00000268163, ENSG00000268173, ENSG00000268186, ENSG00000268266, ENSG00000268267, ENSG00000268364, ENSG00000268400, ENSG00000268510, ENSG00000268643, ENSG00000268711, ENSG00000268742, ENSG00000268744, ENSG00000268750, ENSG00000268758, ENSG00000268784, ENSG00000268790, ENSG00000268849, ENSG00000268858, ENSG00000268870, ENSG00000268889, ENSG00000268975, ENSG00000269014,
ENSG00000269019, ENSG00000269026, ENSG00000269038, ENSG00000269054, ENSG00000269107, ENSG00000269110, ENSG00000269139, ENSG00000269145, ENSG00000269153, ENSG00000269243, ENSG00000269303, ENSG00000269307, ENSG00000269388, ENSG00000269460, ENSG00000269473, ENSG00000269476, ENSG00000269514, ENSG00000269533, ENSG00000269588, ENSG00000269590, ENSG00000269646, ENSG00000269749, ENSG00000269755, ENSG00000269800, ENSG00000269806,
ENSG00000269859, ENSG00000269921, ENSG00000269961, ENSG00000269968, ENSG00000270024, ENSG00000270069, ENSG00000270084, ENSG00000270136, ENSG00000270177, ENSG00000270269, ENSG00000270299, ENSG00000270316, ENSG00000270330, ENSG00000270332, ENSG00000270344, ENSG00000270412, ENSG00000270419, ENSG00000270421, ENSG00000270513, ENSG00000270562, ENSG00000270591, ENSG00000270604, ENSG00000270607, ENSG00000270611, ENSG00000270673,
ENSG00000270705, ENSG00000270711, ENSG00000270750, ENSG00000270761, ENSG00000270775, ENSG00000270856, ENSG00000270876, ENSG00000270896, ENSG00000270982, ENSG00000271002, ENSG00000271013, ENSG00000271040, ENSG00000271048, ENSG00000271099, ENSG00000271177, ENSG00000271200, ENSG00000271267, ENSG00000271333, ENSG00000271335, ENSG00000271361, ENSG00000271380, ENSG00000271414, ENSG00000271418, ENSG00000271430, ENSG00000271443,
ENSG00000271483, ENSG00000271495, ENSG00000271536, ENSG00000271538, ENSG00000271576, ENSG00000271581, ENSG00000271616, ENSG00000271727, ENSG00000271741, ENSG00000271779, ENSG00000271784, ENSG00000271849, ENSG00000271853, ENSG00000271855, ENSG00000271857, ENSG00000271880, ENSG00000271888, ENSG00000271918, ENSG00000271949, ENSG00000271970, ENSG00000271980, ENSG00000271991, ENSG00000272057, ENSG00000272081, ENSG00000272086,
ENSG00000272104, ENSG00000272145, ENSG00000272146, ENSG00000272162, ENSG00000272170, ENSG00000272172, ENSG00000272192, ENSG00000272195, ENSG00000272205, ENSG00000272250, ENSG00000272259, ENSG00000272269, ENSG00000272273, ENSG00000272277, ENSG00000272297, ENSG00000272374, ENSG00000272383, ENSG00000272384, ENSG00000272410, ENSG00000272438, ENSG00000272446, ENSG00000272459, ENSG00000272476, ENSG00000272502, ENSG00000272523,
ENSG00000272524, ENSG00000272525, ENSG00000272556, ENSG00000272562, ENSG00000272617, ENSG00000272645, ENSG00000272647, ENSG00000272657, ENSG00000272662, ENSG00000272663, ENSG00000272677, ENSG00000272692, ENSG00000272693, ENSG00000272721, ENSG00000272734, ENSG00000272741, ENSG00000272752, ENSG00000272762, ENSG00000272772, ENSG00000272801, ENSG00000272822, ENSG00000272853, ENSG00000272865, ENSG00000272869, ENSG00000272888,
ENSG00000272894, ENSG00000272896, ENSG00000272916, ENSG00000272921, ENSG00000272931, ENSG00000272933, ENSG00000272967, ENSG00000272969, ENSG00000272980, ENSG00000272994, ENSG00000273004, ENSG00000273015, ENSG00000273025, ENSG00000273046, ENSG00000273049, ENSG00000273062, ENSG00000273084, ENSG00000273106, ENSG00000273129, ENSG00000273137, ENSG00000273154, ENSG00000273155, ENSG00000273167, ENSG00000273179, ENSG00000273184,
ENSG00000273189, ENSG00000273217, ENSG00000273249, ENSG00000273259, ENSG00000273269, ENSG00000273270, ENSG00000273272, ENSG00000273291, ENSG00000273297, ENSG00000273299, ENSG00000273331, ENSG00000273340, ENSG00000273341, ENSG00000273345, ENSG00000273356, ENSG00000273432, ENSG00000273433, ENSG00000273444, ENSG00000273536, ENSG00000273537, ENSG00000273571, ENSG00000273596, ENSG00000273623, ENSG00000273654, ENSG00000273674,
ENSG00000273677, ENSG00000273701, ENSG00000273724, ENSG00000273734, ENSG00000273784, ENSG00000273812, ENSG00000273908, ENSG00000273961, ENSG00000273998, ENSG00000274086, ENSG00000274154, ENSG00000274259, ENSG00000274322, ENSG00000274396, ENSG00000274430, ENSG00000274500, ENSG00000274547, ENSG00000274605, ENSG00000274760, ENSG00000274769, ENSG00000274864, ENSG00000274874, ENSG00000274884, ENSG00000274915, ENSG00000274922,
ENSG00000274934, ENSG00000274949, ENSG00000275198, ENSG00000275294, ENSG00000275372, ENSG00000275381, ENSG00000275386, ENSG00000275400, ENSG00000275468, ENSG00000275559, ENSG00000275613, ENSG00000275634, ENSG00000275645, ENSG00000275646, ENSG00000275674, ENSG00000275693, ENSG00000275871, ENSG00000275908, ENSG00000275981, ENSG00000276057, ENSG00000276067, ENSG00000276087, ENSG00000276089, ENSG00000276100, ENSG00000276116,
ENSG00000276141, ENSG00000276185, ENSG00000276233, ENSG00000276302, ENSG00000276412, ENSG00000276413, ENSG00000276418, ENSG00000276496, ENSG00000276528, ENSG00000276530, ENSG00000276535, ENSG00000276609, ENSG00000276620, ENSG00000276664, ENSG00000276680, ENSG00000276706, ENSG00000276718, ENSG00000276771, ENSG00000276784, ENSG00000276805, ENSG00000276991, ENSG00000277035, ENSG00000277072, ENSG00000277108, ENSG00000277112,
ENSG00000277119, ENSG00000277142, ENSG00000277427, ENSG00000277444, ENSG00000277460, ENSG00000277465, ENSG00000277466, ENSG00000277469, ENSG00000277496, ENSG00000277502, ENSG00000277511, ENSG00000277524, ENSG00000277577, ENSG00000277599, ENSG00000277602, ENSG00000277694, ENSG00000277718, ENSG00000277755, ENSG00000277782, ENSG00000277830, ENSG00000277867, ENSG00000277922, ENSG00000277966, ENSG00000277967, ENSG00000277986,
ENSG00000278013, ENSG00000278020, ENSG00000278041, ENSG00000278045, ENSG00000278050, ENSG00000278077, ENSG00000278144, ENSG00000278200, ENSG00000278217, ENSG00000278324, ENSG00000278334, ENSG00000278382, ENSG00000278388, ENSG00000278400, ENSG00000278592, ENSG00000278708, ENSG00000278752, ENSG00000278773, ENSG00000278791, ENSG00000278822, ENSG00000278862, ENSG00000278863, ENSG00000278893, ENSG00000278896, ENSG00000278922

Factor: CDK8 (cyclin dependent kinase 8)
